Organism: Homo sapiens
Source: Harmonizome dataset Klijn et al., Nat. Biotechnol., 2015 Cell Line Gene Expression Profiles
Set type: cell line
Association: gene-cell line associations by differential expression of gene across cell lines
Measurement: gene expression by RNA-seq

High expression (1516):
DLEC1, PTENP1, DCAF4L1, RPS6KC1, MEGF11, ALG13, USP13, UPF3B, LINC00641, ACVR1C, CNBP, ERO1B, HERC2P10, ZNF121, PHTF2, ZNF407, PCCB, PSMC3IP, BEX3, MARCKSL1, SLC4A9, SNORA62, STEEP1, EYS, RFX3,
TLE5, COPG2, UBTF, SFPQ, GNG4, ZNF10, INPPL1, LRRC56, CDIN1, MARCHF6, U2SURP, PFN2, GSTA4, TOPBP1, FAM161A, NKIRAS2, RBM41, ROBO1, IQCC, FAN1, DAGLA, ELOA-AS1, ZBED11, KPNB1, FOXO6,
LCT, UNC79, KLHDC10, TSHZ1, BAZ1B, HNRNPH1, LOC646719, GUSBP1, DDX5, FOXJ3, KLHL41, LINC02210, IPO9, KLHL29, HNRNPR, RAB3IP, SERGEF, BDP1, DBR1, NFIB, PABIR1, IFT57, ZNF639, GPRIN1, H1-10,
CHN2, PLEKHH3, MCF2L2, UBE2K, STX1A, ZNF595, KMT2C, KHDRBS1, TENT4A, CAMK2N2, TMEM14A, CHM, ZIC2, DHX9, LRRC37A4P, DNALI1, ZNF3, ELOA, MTURN, STAG2, FAM241B, SNHG20, EIF1AX, FAF1, THOC2,
CIRBP-AS1, ZNF8, GUSBP15, FLJ22184, B3GNT5, RCAN3, CLSPN, ZNF124, CD47, ARF2P, DMTF1, CELF1, MORF4L2, MEST, CEP72, CSTPP1, CHD7, LOC145837, KLHL13, BAZ2B, ERI3, LOC100507373, AGAP1, UBXN2B, SMA4,
ZNF236, WDR33, ABLIM2, CCDC181, SLC25A29, ARL6, NOS1AP, EIF2B5, SMAD9, PGAP1, YRDC, KIDINS220, PITHD1, ZNF708, DDX3X, CBFA2T2, TRIM9, NABP2, SNX32, ATP6V0E2, LOC100506985, CHRNB2, SRCIN1, APBB2, MAPT,
PKD1L3, NRDE2, NDUFAF8, ATG4A, FAM222A, SFT2D3, MAML3, SCAMP5, ZBTB8A, MT-ATP6, MANEAL, NKAP, GNPDA2, OTULINL, PKIB, PLEKHG4B, EXOC3-AS1, CACNA1A, KLF7, MIR3064, SRSF10, YBX1, NPPA, SRSF1, ZNF483,
SLC25A53, PARP6, LARGE2, ZNF669, TUBA8, TTC14, RFC3, SNHG10, PODXL2, TUBA1A, CEP41, PSIP1, MXD4, C1QTNF3, MIR5047, VEZF1, SLC36A4, PGRMC1, RADX, LINC01089, MIR9-3HG, SMG7, IMMP1L, MTMR7, SRP9,
SMC2, MLX, MLLT11, ZNF484, E2F6, SYN1, CDKAL1, ICA1, PTGR3, MTMR4, MED12L, ZNF721, DHX36, SP2, ZNF195, CENPF, GPATCH4, DHX15, GABPB1, FAM171A2, DCAF16, NASP, LOC150776, SYP, NME9,
ZNF35, UBE2R2, MAP3K13, POLE, PHF2, MESP1, ZC3H12C, TNPO2, GAD1, SPAST, NIPBL, HNRNPU, OPA1, TMEM209, POU2F1, ATXN7L1, CNTLN, DNAH14, KBTBD4, PCGF3, YWHAG, DUSP8, PHF8, MIR4800, NONO,
ACP1, ETV1, CCDC39, TCEAL4, ADNP, BRD9, ADGRV1, LINC01176, DMPK, ADGRL1, CPSF6, CPLX1, MAP2, PLEKHJ1, SIGMAR1, PHIP, SLC25A5, CRACD, LOC100294145, LNP1, BTF3L4, ZBTB33, GRIP1, MAGI2, ZSCAN12,
MEAF6, KDM4A-AS1, UNK, DLX2, UMPS, CCP110, RAPGEF4, AURKAP1, YWHAQ, CTPS1, HERC2, FBXO45, RIMKLA, CABP7, FANCL, SV2A, CCDC14, PHOSPHO2-KLHL23, ARL16, TMOD2, SAAL1, MAPK8IP1, ZNF510, PNN, GPATCH8,
FAM131B, TTLL7, KLHL23, RBBP4, TMEM151B, RAB3A, GBA2, SVBP, RPS6KL1, CACNB2, DCTN3, FREY1, IGSF9, PRKACB, SPEN, MAP1B, HRAS, STXBP5L, KLC1, DDC, SMC1A, SNX4, TSSK3, CRHR1, LOC100288637,
SLC2A13, REEP1, DOP1A, MTCL3, TSLIG1, MIAT, ARMC8, ATP6V0A1, RNF38, H1-10-AS1, HNRNPA3, SEPTIN3, MASP2, BUB1B, GSE1, SYT11, PGAM2, EIF5, KDM4A, RPL23AP64, GTF2I, C1QL3, BSN, CHRD, ZNF551,
TUBG1, SET, TUBA1B, TUBG2, ZNF580, ZFP69B, ELAPOR2, VWA5B2, CDK5R1, LOC643072, ZNF713, RRP15, BOC, TIGD1, YOD1, GRID2IP, ZNF180, GATAD2B, FAM193A, NUP205, RERE, TXLNG, ATP2A3, HNRNPA2B1, TMEM164,
NAIP, GSK3B, AKR1A1, THRAP3, PSMA3-AS1, DLX1, SUPT16H, DNAJC19, SNIP1, ZNF776, CKAP5, CLCN4, CAVIN4, RUVBL1, SNORD26, AUTS2, NFYC-AS1, DISP1, ATRX, TUBB2B, SBK1, SP4, TMEM198, FXR1, VCF2,
HMGN3, ATF7IP, MYO19, NDUFA1, ATP2A2, EPC2, RLIM, TNFRSF25, CEP112, TSPYL2, EIF1, FBRSL1, LUC7L3, SNURF, UBR7, RUNDC3B, TOMM40L, JAG2, TCEAL8, RAD1, SPDYE1, ICE1, MSH2, SNRPN, CTXN1,
MCM2, VPS26B, HES6, APOOL, TIGD3, CDKN2C, SMARCD1, USP34, SNAPC3, GNB1, MCPH1, TMEM44-AS1, HMGN3-AS1, VPS45, PIPOX, THTPA, ZNF142, MGAT5B, ARHGAP33, CCDC40, DMAP1, COQ8A, YEATS2, MAST1, LOC100506674,
PACRGL, DUS1L, POU6F1, PXYLP1, MNS1, COX20, TMEM121B, RXYLT1, CAMSAP2, SCAND2P, CCSAP, TMEM184A, FAM184B, RBM10, CSTF3, NUP155, MUC6, CNKSR3, XPO1, AGO1, ZNF680, OTUD3, PPM1D, NBEA, CCT6A2P,
TMEM145, RBM33, COLQ, XRCC5, CFAP44, SDHAF3, SGTA, IFI27L1, ZNF107, SRRM1, MAN1C1, MAP7D2, ZDHHC21, SEC14L1P1, LOC100129917, FLRT1, SMYD2, CCNL1, ZDHHC2, LOC284600, MSL1, GDAP1, RNF168, SEM1, CIART,
CEP170, ARHGDIA, NARF-IT1, AARSD1, MCTS1, SUPT7L, BCLAF3, DFFB, LOH12CR2, PDXP, TEX9, PLEKHM3, ODAD4, SDHAP3, KIF1B, H3-3B, GON4L, RABIF, DUSP16, NDUFB11, GGNBP2, TCEAL3, PTCH2, TEDC2, AGO3,
ASPM, CCDC154, RUNDC3A, DDX11, KIF18B, CCDC57, E2F2, ELP1, TARDBP, CFAP57, ATP6V0B, SNORD54, PCLO, SHISAL2B, RFC4, ATP5ME, MYEF2, HAUS6, STMN1, MRPS15, KNTC1, ENSA, ZDHHC11B, ARPP19, LOC100653061,
MINAR1, ZNF92, E2F1, DNAJC6, SMIM8, MED1, DROSHA, LOC143666, LARP1, CAMK2B, C1orf226, LOC100505620, TMPO, HCN3, PREPL, KLHL24, ILF3, ZBED5, IFT122, EXTL3, TRIM36, CLHC1, HDAC9, PHF21A, DNAJB13,
ALMS1, CMIP, SCG2, SEMA6C, CNTF, MTND2P28, ASPNAT, WHRN, KPNA6, SCMH1, TXLNA, ARHGEF9, GGACT, KLHL12, TRIM46, RC3H2, SMYD3, PLEKHG5, PRRC2C, FAR1, DTX3, ALKBH3, SEPTIN5, ZNF462, TAMALIN,
PIN4, LINC01431, BRSK1, NYAP1, PRPS1, SOCS4, SEPT5-GP1BB, CNIH2, NNT-AS1, ACTL6A, NAXE, INE1, MYO7A, CENPO, ZNF273, PLCB4, DNAJC11, CNOT7, ZNF77, C1orf21, DHPS, CELF3, NR1I3, ACYP1, PSME3,
PCCA, SMG5, LSM14B, CAMK1D, RETREG1, NNT, PRCC, PPP4R3A, RBM4, ZNF496, KLHL11, CHN1, COCH, LUC7L2, ZNF562, CPSF4, IFT81, PPM1G, CPE, BAG5, SRRM3, FAM171B, RFX7, MEIS2, MT-CO1,
CBX2, TCF12, STRADA, SLC37A1, TXNDC16, ZNF300, CCDC28B, PAX6, SRSF5, LOC646903, SCARNA16, TRIM44, FRY, KDM1A, NUCKS1, PROSER1, RANBP2, ZNF664, SUSD6, LANCL2, LOC100506071, NCAPG2, CHRNA3, NRSN2, DYRK2,
SLC4A8, LOC100134822, BRPF1, C1RL-AS1, BOLA3-DT, SKA2, POLR2H, MRFAP1L1, DNAJC7, FBXO11, RCC2, KDM5C, CCDC150, DDX51, LINC01004, NAPB, ZNF286B, GPC2, SPPL2B, C9orf72, ID2-AS1, EIF1B-AS1, KCNMB3, TMEFF1, FLVCR1-DT,
TP53BP1, NKRF, TMEM150C, SERPINI1, TMEM181, SESTD1, SEC11C, AOC3, RIC8B, MRFAP1, TOPORS, UCHL5, GRIN3A, TMEM237, CEP295, TSPAN7, RSPH4A, NDUFB1, STAG1, REV3L, TPPP, GPR137C, TLCD3B, ZNF81, LRRC37B,
DANCR, PHOX2A, CKB, LYSMD1, ATP6V0E2-AS1, GCH1, SLC9A3-OT1, RPRD2, SUB1, TIMM8B, CCDC88C, SMPD3, TRIP13, DLG2, CCNT2, JPT1, EXO5, NECAP1, ADAM22, SNORD27, TRA2B, ZXDC, PPP1R14B, CASC3, EXD2,
RABL2A, FNDC5, SS18L1, BRD2, IL12RB2, MTA1, LINC00667, LOC155060, SMU1, ZNF767P, LOC653712, MDM4, ALYREF, KCNH2, DNAJC24, MICAL2, ZNF519, NSD2, ZBTB35, AIRIM, KMT2A, SYT2, SNORA63, MEX3A, SNHG17,
PEG10, THUMPD2, ZNF559, SNRNP40, PCDHB14, GPT, DCUN1D1, GDI1, RASL11B, GPR19, UCP3, EME2, LOC644794, KANSL1, DKFZP586I1420, PACS2, RHBDL3, CDKN2D, SECISBP2, LRRC75A, PIGW, RIF1, RGS16, PPIA, DNAJC27,
ZBTB14, ELP4, FOCAD, CHD5, NAP1L4, FOXO3B, ZC3H15, AGPAT5, SRRM5, PPM1E, C1orf216, SMARCA4, TTC23L, ATPAF1, MADD, TOMM20, USP1, ASH1L, LMBRD2, HSP90AA1, SLIT2, ZNF140, PSD, EVL, MT-ND4L,
SNX11, ALCAM, FBXO41, FARSB, RALGAPA2, TUBGCP4, PHOSPHO2, NCAPD3, MED24, ZBTB18, SNHG1, VRK2, SPEN-AS1, ARMCX5, TBC1D24, SCN8A, PIK3R3, JPX, XPO7, UNC13A, ANKRD36, PTP4A3, DBNDD1, HAUS3, ZNF75A,
ALDH8A1, HNRNPDL, RBM44, ASTE1, ARHGAP11A, GTF3C5, NCAPG, MFSD6, CAMSAP1, CDCA8, DPY19L2P2, TET3, SRSF2, AKIRIN1, ABCA11P, PDAP1, SYNE2, DLGAP3, DUSP12, LCORL, TEAD1, CHD6, SLC25A25, DNM3, RAB3B,
ABCA3, MSH6, ATP1A3, FAM111B, C12orf75, KIF5A, APOL4, ZNF292, SF3A3, FSD1L, CRYBG3, BAG1, PPP1R10, PLCD4, LCMT2, QSOX2, RNF220, LOC100379224, GTF3C2, RNFT2, SEC14L1, ATAT1, COMMD2, ZNF428, EZH2,
CTBP1-AS, LOC100506473, ERICH6, SPIN4, UBXN7, POMZP3, AOC2, BRSK2, LINC01278, STARD7, ABCA5, PIAS2, ACP4, FZD3, LOC100506124, RANBP6, PAQR4, SMC4, PRADC1, ANKRD65, SNORA81, SRRT, HOXB3, MARK3, MIR573,
BPTF, ACACA, CASD1, GOLGA8A, ANGEL2, GNAO1, HEATR5B, GOLGA8B, ZFR, FAXC, ZNF830, SPTBN2, LOC100507217, AKT3, ASRGL1, KMT5C, FLAD1, NCBP2, LOC100506486, CS, SRPK3, TXNL4A, HNRNPA1, TADA1, LOC730101,
GLS2, PLCB1, LOC100506235, EXOC3, RIMS3, MYH7B, PCDHB9, KPNA1, CTBP1, CEP95, NFX1, POLA1, KCNAB3, ZNF608, EXOG, FAM184A, CEP152, MOAP1, CYP2D6, LINC00630, SPATA6L, ZNF184, TP53I11, ATP11A, RBMX,
KCNH3, ZNF714, BRIX1, SCAPER, ID2, KHDC4, TAF5L, FAM229A, PRKX, TSR2, ING3, ATL1, MTX2, SLC25A19, LOC100289511, KCNH4, MATCAP1, DGKZ, SOS1, BUD13, ZSCAN16, UQCC6, LYRM2, PIN4P1, MAGEF1,
ZNF833P, OXCT1, LONRF3, SLC25A44, MAPK8IP2, KMT2E, LARP1B, MORN2, LOC100132731, ZNF512, DMXL2, SNORD28, PACC1, USP2, SP3, ZNF876P, ANK3, MARCHF9, GTF3C2-AS1, HDGF, LOC100129148, PIANP, ABCC5, PCNX2, TPM3P9,
SPAG8, DNMT3B, SNORD30, LOC100129550, NDUFA5, TMEM175, RNF187, MGST1, PBRM1, AP4M1, RSRC1, RNF11, C10orf95-AS1, SNORD29, VASH1, CPEB3, C12orf76, CHD4, MACROH2A2, UBAP2, VPS13C, SCG5, TCF19, CBX1, PRDM10,
IFT172, MAP6D1, LNX1, ZNF138, SLC25A36, FAM117B, GNG3, KLHDC9, EFR3B, KIF24, WDR19, ZNF506, ACLY, ZMIZ2, ZNF605, QSER1, CBX5, ZBTB6, TDG, MIR590, SRSF9, TRIM24, CARMIL3, ZNF587, PRC1,
LOC100507033, GIGYF1, PXMP2, CEP131, UBN2, FOXK2, CELSR3, LOC732360, ZNF407-AS1, AKAP5, GATC, CLTCL1, NPPA-AS1, C15orf62, FEM1A, SF1, PKLR, KLHL2, COQ7, BTBD3, CATSPER2, HMGA1P8, TRIT1, CROCCP3, KNL1,
RRM2, SLC24A5, SLFNL1-AS1, LRRC34, SMG9, ZNF134, ZNF221, C2orf81, POGZ, CACNA1C, NKAIN1, EXO1, LOC100287042, WDR90, PICK1, LOC100133091, DOT1L, WNT4, MRTFB, CCDC88A, KDM5B, PABIR2, GRIK1, CCDC34, ZSWIM5,
ZDHHC17, CPT1C, PARP1, DLL3, ATP13A3, STRA13, RCOR3, LOC648987, REC8, RRM1, RPRD1A, UBE2S, SFSWAP, RTN2, HDGFL3, LETM1, CCT5, SLC68A1, SRRM2, TTC3, MATR3, SNORD2, FAM219A, VAV2, DGCR8,
KLRA1P, SNHG33, ARL15, PHKA2, NAA40, ZNF544, ABCB7, DRP2, ZBTB11, LOC220729, DENND11, PRKAG2, ZNF516, MRPL3, ZNF655, LOC100335030, EIF2B3, CFAP36, CCDC136, HPSE, SEC22A, FAM13A-AS1, PRKAB2, WDR70, SMKR1,
PCNP, ZBTB17, MCCC1, DNAJC12, ING5, SLC25A5-AS1, TTC9, CFAP210, CDK5RAP2, KCTD3, ENO2, MIR1227, NAALAD2, MIR570, KLF13, MAFG-AS1, SENP2, PTRHD1, ATXN7L3B, SYNC, MSANTD3-TMEFF1, EDARADD, TP73, AKAP9, LINC00652,
NXT2, PRC1-AS1, CERS6, ZNF675, HNRNPUL1, SNORD10, NT5C3B, CCNT2-AS1, MIEN1, DGKE, NELFA, DDN, PTMS, HSD11B2, TTC32, KNSTRN, LY6G5B, VASH2, FAIM, RNF7, CCNE2, IBA57, CEP44, RTN3, STMN3,
HERC1, UBE2E3, DDX6, MT-TS2, PPIE, SRGAP1, PCF11, LOC100288123, SRSF11, ZNF367, HUWE1, HP11026, NRF1, MDN1, MFN1, DMAC2, MBD5, SCARNA13, HECTD4, MEX3B, PRDX2, RFC1, MPHOSPH9, PIAS3, TMUB1,
NUSAP1, LOC389906, LINC00926, COIL, MEIOC, ENAH, TMX4, RASL10B, SEPSECS, ZNF678, CFAP61, ONECUT2, SNORD25, CLBA1, LINC01128, UBR3, MAPRE2, MGC15705, TATDN3, CPSF2, RHBDD2, ZNF397, POLA2, REPIN1, EML6,
PWWP2A, WDR24, SMARCE1, CENPP, BCL7A, TOE1, LOC100507437, TAF11, DICER1, TCEAL1, NIPAL3, UCP2, LRRC49, KCTD14, DISP2, MTNAP1, FAM234B, MAPRE3, CHML, TIMM17A, ZNF189, DIRAS1, RALGPS1, ZNF770, FGD4,
ZNF268, SCYL3, OFD1, CASP8AP2, PLXNB1, ERVK13-1, NAALADL1, MAP1A, KDM6A, BSDC1, MBD4, MIRLET7BHG, APC, CIPC, CHIC2, PASK, MIR1248, FAM204A, EIF4G2, CORIN, GAB2, BIRC5, ZNF532, PRAF2, TSPAN13,
PYGO2, IPO5P1, CHFR, BCOR, MIR25, B4GALNT4, SEPTIN7P2, TAF9B, TUT4, SHTN1, SUGP2, GNAQ, ZNF224, CDCA5, LOC283588, GDPD1, ITGB1BP2, OCLM, DLG3, DNAJA1, PSMB2, SLC60A1, UBE2T, ARFGEF3, LOC493754,
MT-ATP8, PUS3, UBE3A, DCUN1D2, CMBL, SART3, ALG9, DYRK1B, TUBB3, LINC00342, TSPAN33, XRCC3, RPL32P3, ZNF398, MIR1279, FAM227A, SOX4, TMEM151A, RAD51C, GNRH2, SLCO3A1, MT-TL2, SNORA4, RBM15B, USP18,
CMYA5, LHX4-AS1, CFP, LOC401320, LINC00174, CRIP2, SLC38A1, ACVR2B-AS1, SLC3A1, KIAA1549, NCOA1, TTF1, PPIG, NAT14, CACNB1, MTMR9, MSMP, CLK1, RAC3, FOXN2, FAM13A, BCL7B, ASH1L-AS1, LOC100630918, GLRX5,
SENP5, MYNN, TBC1D30, DRC8, TRAPPC6B, GNL2, ANK2, SPAG9, LOC645405, RNASEH1, EML5, SNORD96A, MSL2, RCL1, LOC286367, COPS7B, JPH4, ACTA1, SCARNA12, SOCS7, STAT5B, FAM131A, ANKRD13B, ANKRD6, PEF1,
R3HDM1, HNRNPAB, MIR3916, MIR4793, TRIM52-AS1, RNU7-1, FAM168B, CCDC183, KMT2D, HOOK1, AGPAT1, CEP97, DDX11-AS1, LOC145783, BCL2L2-PABPN1, ZSCAN25, MIR3917, CCDC137, ZNF738, RAN, LINC01144, VPS50, FBXL15, IFT80, TRIM37,
ADCY5, CTDSPL2, ZNF460, RAB2B, AGAP3, SEMA4C, PIK3R2, HNRNPK, YAE1, CCNL2, THBS3, LOC90834, SRD5A1, CEP70, TMEM94, LIG3, STYK1, PABPN1, ZBTB40, DOCK4, LRGUK, WDR44, MSI2, ANP32A, G6PC3,
ZBTB12, CLUL1, TTC21A, ADGRA3, DHX57, ZBTB44, CAMTA1, SPTBN4, FNBP4, TSTD2, HNRNPM, WHR1, AGPAT4, HSF2, ZNF431, GRIN2C, H3-3A, FLJ38717, FANCG, ZNF420, NFXL1, TMEM170B, NSUN2, MT-TL1, FANCC,
SPATA17, ZNF202, MSI1, MIX23, ANKH, INKA2, GPD1L, PABIR3, LOC100129484, STK32C, PUM3, CILK1, ATXN7L3, PDE4DIP, TEPSIN, KHDC1

Low expression (114):
- EFNA4 (ephrin A4)
- AMFR (autocrine motility factor receptor)
- ACAP1 (ArfGAP with coiled-coil, ankyrin repeat and PH domains 1)
- ACSF2 (acyl-CoA synthetase family member 2)
- SLC67A1-AS (SLC67A1 antisense RNA)
- STXBP3 (syntaxin binding protein 3)
- AFG1L (AFG1 like ATPase)
- SSR4P1 (signal sequence receptor subunit 4 pseudogene 1)
- OSTM1 (osteoclastogenesis associated transmembrane protein 1)
- CHAD (chondroadherin)
- MAT2B (methionine adenosyltransferase 2 non-catalytic beta subunit)
- ISG15 (ISG15 ubiquitin like modifier)
- PFKL (phosphofructokinase, liver type)
- MOB1A (MOB kinase activator 1A)
- TMEM187 (transmembrane protein 187)
- MIR4695 (microRNA 4695)
- CLDND2 (claudin domain containing 2)
- SNX3 (sorting nexin 3)
- ADCK5 (aarF domain containing kinase 5)
- PARS2 (prolyl-tRNA synthetase 2, mitochondrial)
- KCTD11 (potassium channel tetramerization domain containing 11)
- ADAMTSL5 (ADAMTS like 5)
- MIEF2 (mitochondrial elongation factor 2)
- IL4R (interleukin 4 receptor)
- ADARB1 (adenosine deaminase RNA specific B1)
- PDCD6IP (programmed cell death 6 interacting protein)
- IFFO2 (intermediate filament family orphan 2)
- MTERF3 (mitochondrial transcription termination factor 3)
- KCTD18 (potassium channel tetramerization domain containing 18)
- SNORA50A (small nucleolar RNA, H/ACA box 50A)
- SLC10A3 (solute carrier family 10 member 3)
- LOC100289495 (uncharacterized LOC100289495)
- NADSYN1 (NAD synthetase 1)
- RILP (Rab interacting lysosomal protein)
- TLCD4-RWDD3 (TLCD4-RWDD3 readthrough)
- RWDD3 (RWD domain containing 3)
- LOC646626
- RXRA (retinoid X receptor alpha)
- HEATR5A (HEAT repeat containing 5A)
- IKBKE-AS1 (IKBKE antisense RNA 1)
- STX4 (syntaxin 4)
- TRADD (TNFRSF1A associated via death domain)
- KANK1 (KN motif and ankyrin repeat domains 1)
- MRPL35 (mitochondrial ribosomal protein L35)
- DNAJB1 (DnaJ heat shock protein family (Hsp40) member B1)
- ABCD1 (ATP binding cassette subfamily D member 1)
- GLB1 (galactosidase beta 1)
- LRP10 (LDL receptor related protein 10)
- MTM1 (myotubularin 1)
- SMAD3 (SMAD family member 3)
- ERLIN1 (ER lipid raft associated 1)
- USO1 (USO1 vesicle transport factor)
- SDSL (serine dehydratase like)
- DERL1 (derlin 1)
- UBTD1 (ubiquitin domain containing 1)
- VSIG10L (V-set and immunoglobulin domain containing 10 like)
- PSKH1 (protein serine kinase H1)
- MED18 (mediator complex subunit 18)
- CIB1 (calcium and integrin binding 1)
- CCS (copper chaperone for superoxide dismutase)
- SFT2D1 (SFT2 domain containing 1)
- SCAP (SREBF chaperone)
- ARPIN (actin related protein 2/3 complex inhibitor)
- STYX (serine/threonine/tyrosine interacting protein)
- PLEKHF1 (pleckstrin homology and FYVE domain containing 1)
- PIEZO1 (piezo type mechanosensitive ion channel component 1 (Er blood group))
- WBP1L (WW domain binding protein 1 like)
- BORCS6 (BLOC-1 related complex subunit 6)
- BCL10 (BCL10 immune signaling adaptor)
- MIR4775 (microRNA 4775)
- PPP1R3D (protein phosphatase 1 regulatory subunit 3D)
- SEC24B (SEC24 homolog B, COPII component)
- NOTCH1 (notch receptor 1)
- SUMF1 (sulfatase modifying factor 1)
- TMEM63A (transmembrane protein 63A)
- SLC66A3 (solute carrier family 66 member 3)
- VEGFA (vascular endothelial growth factor A)
- FGFRL1 (fibroblast growth factor receptor like 1)
- EHD1 (EH domain containing 1)
- CASTOR1 (cytosolic arginine sensor for mTORC1 subunit 1)
- QSOX1 (quiescin sulfhydryl oxidase 1)
- ZDHHC3 (zDHHC palmitoyltransferase 3)
- TEX28 (testis expressed 28)
- STAT6 (signal transducer and activator of transcription 6)
- NFKB2 (nuclear factor kappa B subunit 2)
- KIF9-AS1 (KIF9 antisense RNA 1)
- SAT2 (spermidine/spermine N1-acetyltransferase family member 2)
- IKBKE (inhibitor of nuclear factor kappa B kinase subunit epsilon)
- EFR3A (EFR3 homolog A)
- OSTC (oligosaccharyltransferase complex non-catalytic subunit)
- CDC14A (cell division cycle 14A)
- LOC100289580
- PIGV (phosphatidylinositol glycan anchor biosynthesis class V)
- MAN2A1 (mannosidase alpha class 2A member 1)
- ZNF217 (zinc finger protein 217)
- TMEM150A (transmembrane protein 150A)
- BCAP31 (B cell receptor associated protein 31)
- FLII (FLII actin remodeling protein)
- CCDC117 (coiled-coil domain containing 117)
- TRIOBP (TRIO and F-actin binding protein)
- LASP1 (LIM and SH3 protein 1)
- TBC1D10A (TBC1 domain family member 10A)
- NQO2 (N-ribosyldihydronicotinamide:quinone dehydrogenase 2)
- ZNF449 (zinc finger protein 449)
- CCNQ (cyclin Q)
- ORAI1 (ORAI calcium release-activated calcium modulator 1)
- SLC67A1 (solute carrier family 67 member 1)
- S100A13 (S100 calcium binding protein A13)
- ZCCHC24 (zinc finger CCHC-type containing 24)
- CMTR2 (cap methyltransferase 2)
- YBX3P1 (Y-box binding protein 3 pseudogene 1)
- SLC1A5 (solute carrier family 1 member 5)
- PRKCD (protein kinase C delta)
- SLC8B1 (solute carrier family 8 member B1)

Gene list: NCI-H2081
disease: carcinoma; classic small cell lung cancer (lung primary) (Cell Line Ontology, CLO_0008046)
